Reverse-migrated neutrophil, Undefined, Undefined
Homo sapiens, CellMarker 2.0

Papers: Neutrophil plasticity in the tumor microenvironment. Blood 2019 (PMID 30898857)
Tissue: Undefined
Condition: Undefined

Marker genes (2):
- ICAM1 (intercellular adhesion molecule 1): reported as CD54; review (PMID 30898857)
- CXCR1 (C-X-C motif chemokine receptor 1): review (PMID 30898857)
